# COL27A1

Organism: Homo sapiens
Source: miEAA, miRTarBase mature

microRNAs (8):
- hsa-miR-1290
- hsa-miR-135a-3p
- hsa-miR-181a-5p
- hsa-miR-18a-3p
- hsa-miR-3140-3p
- hsa-miR-627-3p
- hsa-miR-6757-5p
- hsa-miR-6885-3p
